Relations of Homo sapiens PIAS1 in MSigDB transcription factor motif sets, through Pathway Commons

PIAS1 has its expression controlled by E2F1; EBF2; FOXA1; FOXF2; FOXL1; FOXO4; GATA3; GTF3A; IRF1; MEIS1; MYB; NFE2L2; NR1H3; NRF1; PAX4; POU1F1; POU2F1; RXRB; SP1; SREBF1; SRY; TCF3; TFDP1; YY1; ZEB1.